Organism: Rattus norvegicus
Source: Gene Ontology annotations
Aspect: biological process
Evidence codes: IEA electronic annotation; ISO sequence orthology

Genes annotated directly (5):
- Psme1 (proteasome activator subunit 1): acts upstream of or within, ISO | involved in, IEA
- Fcgr1a (Fc gamma receptor 1A): acts upstream of or within, ISO
- LOC100362709 (proteasome activator complex subunit 2-like): involved in, IEA
- Psme2 (proteasome activator subunit 2): acts upstream of or within, ISO | involved in, IEA
- Mr1 (major histocompatibility complex, class I-related): involved in, ISO

Further genes annotated to more specific terms (35):
Ap3d1, RT1-B, RT1-A2, Pikfyve, Traf6, Mfsd6, Tapbp, Unc93b1, RT1-M3-1, Ap3b1, LOC134481532, RT1-CE5, Ifi30, Fcgr2b, Clec4a, RT1-CE16, RT1-Bb, Fcgr2a, Tap2, RT1-DMb, Lgmn, RT1-DMa, Ctss, Mpeg1, Fcer1g,
Cd74, Clec4a3, RT1-Db1, RT1-DOa, RT1-Ba, Ctse, Cd1d1, RT1-Ha, B2m, RT1-Da

GO term: antigen processing and presentation of exogenous antigen
The process in which an antigen-presenting cell expresses antigen (peptide or lipid) of exogenous origin on its cell surface in association with an MHC protein complex.
Identifier: GO:0019884
Synonyms: antigen presentation, exogenous antigen
Parent terms: is a antigen processing and presentation
Child terms with annotated genes: antigen processing and presentation of exogenous peptide antigen (33); antigen processing and presentation, exogenous lipid antigen via MHC class Ib (3)
